Organism: Rattus norvegicus
Source: Rat Genome Database disease ontology annotations
Evidence codes: ISO sequence orthology

Genes annotated directly (1):
- Jag1 (jagged canonical Notch ligand 1): ISO from OMIM; ISO from ClinVar PMID:10220506

Disease: Deafness, Congenital Heart Defects, and Posterior Embryotoxon
Identifier: DOID:9008743
Synonyms: DCHE
Parent terms: is a congenital heart disease; is a Hearing Loss
